# positive regulation of phenotypic switching

Organism: Candida albicans SC5314
Source: Gene Ontology annotations
Aspect: biological process
Evidence codes: IMP mutant phenotype

Any process that activates or increases the frequency, rate or extent of phenotypic switching.

Genes annotated directly (11):
- CYR1 (adenylate cyclase): acts upstream of or within, IMP PMID:19200725
- OFI1 (Ofi1p): acts upstream of or within, IMP PMID:25757952
- WOR2 (Zn(II)2Cys6 transcription factor WOR2): acts upstream of or within, IMP PMID:17880264
- SAC7 (Sac7p): acts upstream of or within, IMP PMID:29343748
- EFG1 (KilA-N domain-containing central transcriptional regulator EFG1): acts upstream of or within, IMP PMID:10456912; IMP PMID:10692363
- WOR3 (Wor3p): acts upstream of or within, IMP PMID:23610392
- RAS1 (Ras family GTPase): acts upstream of or within, IMP PMID:20300604; IMP PMID:19200725
- WOR1 (transcription factor WOR1): acts upstream of or within, IMP PMID:19200725; IMP PMID:16950924; IMP PMID:16899543
- CZF1 (Zn(II)2Cys6 transcription factor CZRF1): acts upstream of or within, IMP PMID:18551173; IMP PMID:17880264; IMP PMID:19200725
- FLO8 (Flo8p): acts upstream of or within, IMP PMID:22621896
- EFH1 (KilA-N domain-containing transcriptional regulator EFH1): acts upstream of or within, IMP PMID:15218092

Identifier: GO:1900241
Synonyms: up regulation of phenotypic switching; up-regulation of phenotypic switching; upregulation of phenotypic switching
Parent terms: is a positive regulation of cellular process; is a regulation of phenotypic switching
Regulates: positively regulates phenotypic switching
